microRNA set: positive regulation of cardiac vascular smooth muscle cell differentiation (GO:2000724)
Species: Homo sapiens
Database: miEAA, GO Annotations indirect mature

microRNAs (8):
- hsa-miR-151a-5p
- hsa-miR-151b
- hsa-miR-335-5p
- hsa-miR-4256
- hsa-miR-449b-3p
- hsa-miR-4750-3p
- hsa-miR-4786-3p
- hsa-miR-505-5p
